Organism: Homo sapiens
Source: Harmonizome dataset PANTHER Pathways
Set type: pathway
Association: protein-pathway associations from curated pathways
Measurement: association by literature curation

Genes (23):
- ADSL (adenylosuccinate lyase)
- ADSS1 (adenylosuccinate synthase 1)
- ADSS2 (adenylosuccinate synthase 2)
- AK1 (adenylate kinase 1)
- AK2 (adenylate kinase 2)
- AK3 (adenylate kinase 3)
- AK5 (adenylate kinase 5)
- AK8 (adenylate kinase 8)
- ATIC (5-aminoimidazole-4-carboxamide ribonucleotide formyltransferase/IMP cyclohydrolase)
- GART (phosphoribosylglycinamide formyltransferase, phosphoribosylglycinamide synthetase, phosphoribosylaminoimidazole synthetase)
- GMPS (guanosine monophosphate synthase)
- GUK1 (guanylate kinase 1)
- IMPDH2 (inosine monophosphate dehydrogenase 2)
- NME1 (NME/NM23 nucleoside diphosphate kinase 1)
- NME3 (NME/NM23 nucleoside diphosphate kinase 3)
- NME4 (NME/NM23 nucleoside diphosphate kinase 4)
- NME5 (NME/NM23 family member 5)
- NME6 (NME/NM23 nucleoside diphosphate kinase 6)
- NME7 (NME/NM23 family member 7)
- PPAT (phosphoribosyl pyrophosphate amidotransferase)
- RRM1 (ribonucleotide reductase catalytic subunit M1)
- RRM2 (ribonucleotide reductase regulatory subunit M2)
- RRM2B (ribonucleotide reductase regulatory TP53 inducible subunit M2B)

Set: De novo purine biosynthesis
The chemical reactions and pathways resulting in the formation of IMP, inosine monophosphate, by the stepwise assembly of a purine ring on ribose 5-phosphate. (Gene Ontology, GO_0006189)
Link: http://www.pantherdb.org/pathway/pathDetail.do?clsAccession=P02738
